Relations of Homo sapiens MOXD1 in curated interaction databases, through Pathway Commons

MOXD1 interacts with ACE2 (BioGRID) [PMID 37499664]; B3GNT2 (IntAct/BioGRID) [PMID 26186194, 28514442]; BAGE2 (BioGRID) [PMID 33961781]; C1QTNF7 (BioGRID) [PMID 33961781]; CANX (BioGRID) [PMID 35271311]; CEACAM21 (BioGRID) [PMID 26186194]; CHST8 (BioGRID) [PMID 26186194]; CSNK2B (IntAct/BioGRID) [PMID 21900206]; CTBP2 (BioGRID) [PMID 30585266]; DEFA1 (IntAct/BioGRID) [PMID 28514442]; DEFA1B (IntAct/BioGRID) [PMID 28514442]; DEFB109B (BioGRID) [PMID 33961781]; GLRX3 (IntAct/BioGRID) [PMID 25416956, 29892012, 32296183]; GPAA1 (IntAct/BioGRID) [PMID 28514442, 33961781]; GPC3 (IntAct/BioGRID) [PMID 28514442]; GPHA2 (BioGRID) [PMID 26186194]; HASPIN (IntAct/BioGRID) [PMID 32707033]; INSL5 (IntAct/BioGRID) [PMID 28514442]; KIR2DL4 (BioGRID) [PMID 33961781]; LLCFC1 (BioGRID) [PMID 33961781]; LRRC59 (BioGRID) [PMID 34079125]; OBP2A (BioGRID) [PMID 26186194]; PON2 (IntAct/BioGRID) [PMID 26186194, 28514442]; PTCH1 (BioGRID) [PMID 26186194]; PTPRK (BioGRID) [PMID 26186194].
MOXD1 interacts with RBCK1 (IntAct/BioGRID) [PMID 30561431]; RYBP (IntAct) [PMID 34316702]; SCGB1D1 (IntAct/BioGRID) [PMID 28514442, 33961781]; SHARPIN (IntAct/BioGRID) [PMID 30561431]; SIAE (BioGRID) [PMID 26186194]; SLAMF1 (IntAct/BioGRID) [PMID 28514442]; SLURP1 (BioGRID) [PMID 33961781]; SPCS1 (IntAct/BioGRID) [PMID 28514442, 33961781]; SPPL2B (IntAct/BioGRID) [PMID 28514442, 33961781]; SUSD4 (BioGRID) [PMID 26186194]; SYNE3 (BioGRID) [PMID 34079125]; TAFA4 (IntAct/BioGRID) [PMID 28514442]; TAFAZZIN (BioGRID) [PMID 26186194]; TANK (IntAct/BioGRID) [PMID 30561431]; TMEM25 (BioGRID) [PMID 26186194]; TNIP1 (IntAct/BioGRID) [PMID 30561431]; TNIP2 (IntAct/BioGRID) [PMID 30561431]; TRAF2 (IntAct/BioGRID) [PMID 30561431]; WDR5 (BioGRID) [PMID 20581860]; ZBTB18 (IntAct) [PMID 35800763]; ZRANB1 (BioGRID) [PMID 33853758].